# NLK

Organism: Homo sapiens
Source: Harmonizome dataset KEA Substrates of Kinases
Set type: kinase
Association: substrate-kinase associations from low-throughput or high-throughput phosphoproteomics data
Measurement: association by data aggregation

nemo-like kinase.  (NCBI Entrez Gene Database, 51701)

Genes (8):
- CUL1 (cullin 1)
- FBXW5 (F-box and WD repeat domain containing 5)
- FOXO1 (forkhead box O1)
- LEF1 (lymphoid enhancer binding factor 1)
- SKP2 (S-phase kinase associated protein 2)
- SMAD4 (SMAD family member 4)
- STAT3 (signal transducer and activator of transcription 3)
- TCF7L2 (transcription factor 7 like 2)

Link: http://www.ncbi.nlm.nih.gov/gene/51701
